Organism: Homo sapiens
Source: miEAA, MNDR precursor

microRNAs (12):
hsa-mir-1275 hsa-mir-145 hsa-mir-186 hsa-mir-18b hsa-mir-20b hsa-mir-223 hsa-mir-326 hsa-mir-422a hsa-mir-493 hsa-mir-584 hsa-mir-599 hsa-mir-664a

microRNA set: Multiple sclerosis susceptibility
